GOCC_CAJAL_BODY
Mus musculus, MSigDB 2026.2.Mm, GO cellular component

Cajal body

Exact source: GO:0015030

Members (91):
Gemin4, Tgs1, Hnrnpa2b1, Zc3h8, Scarna13, Gm25058, Gm23386, Gm24718, Srrm2, Wrap53, Gm22387, Xpo1, Ice1, Gm22728, Ice2, Gm24143, Cdk2, Fmr1, Vrk1, Gm25913, Gm22944, Smn1, Gm25492, Fbl, Gm23442,
Gar1, Mir1843b, Ewsr1, Prpf31, Gm23751, Arih1, Gm22442, Phax, Angel2, Lsg1, Nop58, Gm25388, Gm26489, Eftud2, Hspb7, Oip5, Gm24644, Fbll1, Mir3069, Sart3, Garin3, Fam118b, Scarna8, Gm23119, Coil,
Isg20, Snrpc, Ell, Gm25967, Gm22433, Gm26183, Frg1, Habp4, Uspl1, Gm25443, Ak6, Scarna17, Gm24289, Sart1, Gm25624, Nhp2, Gm22767, Lsm10, Scarna3b, Gm23505, Toe1, Gm26347, Scarna3a, Npat, Zfp473,
Ush1g, Hinfp, Nolc1, Gm23557, Dkc1, Hmbox1, Prpf3, Prpf4, Eaf1, Smndc1, Zpr1, Mir1843a, Rdm1, Ddx46, Gm23105, Nop10
